GO term: cellular_component (part 2 of 2)
Species: Candida albicans SC5314
Database: Gene Ontology annotations
Description: A location, relative to cellular compartments and structures, occupied by a macromolecular machine. There are three types of cellular components described in the gene ontology: (1) the cellular anatomical entity where a gene product carries out a molecular function (e.g., plasma membrane, cytoskeleton) or membrane-enclosed compartments (e.g., mitochondrion); (2) virion components, where viral proteins act, and (3) the stable macromolecular complexes of which gene product are parts (e.g., the clathrin complex).
Identifier: GO:0005575
Synonyms: cell or subcellular entity; cellular component
Child terms with annotated genes: protein-containing complex (1578); cellular anatomical structure (4220)
Aspect: cellular component
Further genes annotated only to more specific terms: 2346
Evidence codes: ND no data

Genes annotated directly: is active in, ND, continued:
CAALFM_C405900CA, CAALFM_C405970WA, CAALFM_C405980CA, CAALFM_C406040WA, CAALFM_C406090CA, CAALFM_C406150CA, CAALFM_C406170CA, CAALFM_C406200WA, CAALFM_C406210CA, CAALFM_C406220CA, CAALFM_C406240WA, CAALFM_C406280CA, CAALFM_C406290WA, CAALFM_C406360CA, CAALFM_C406420WA, CAALFM_C406430CA, CAALFM_C406470WA, CAALFM_C406620CA, CAALFM_C406630CA, CAALFM_C406640CA, CAALFM_C406660WA, CAALFM_C406670WA, CAALFM_C406680CA, CAALFM_C406690CA, CAALFM_C406730CA,
CAALFM_C406740CA, CAALFM_C406790WA, CAALFM_C406810CA, CAALFM_C406840WA, CAALFM_C406850CA, CAALFM_C406860CA, CAALFM_C406940CA, CAALFM_C406950WA, CAALFM_C406960WA, CAALFM_C407000WA, CAALFM_C407010CA, CAALFM_C407020CA, CAALFM_C407130WA, CAALFM_C407140WA, CAALFM_C407150WA, CAALFM_C407160WA, CAALFM_C407170CA, CAALFM_C407200CA, CAALFM_C407210WA, CAALFM_C407240WA, CAALFM_C500040CA, CAALFM_C500050WA, CAALFM_C500060CA, CAALFM_C500080CA, CAALFM_C500090CA,
CAALFM_C500100CA, CAALFM_C500120WA, CAALFM_C500160WA, CAALFM_C500170WA, CAALFM_C500230CA, CAALFM_C500250CA, CAALFM_C500260WA, CAALFM_C500310CA, CAALFM_C500350CA, CAALFM_C500380WA, CAALFM_C500390CA, CAALFM_C500400CA, CAALFM_C500510WA, CAALFM_C500530WA, CAALFM_C500550CA, CAALFM_C500580WA, CAALFM_C500600CA, CAALFM_C500610CA, CAALFM_C500620WA, CAALFM_C500750CA, CAALFM_C500760WA, CAALFM_C500780CA, CAALFM_C500800CA, CAALFM_C500810CA, CAALFM_C500820WA,
CAALFM_C500840WA, CAALFM_C500850CA, CAALFM_C500920WA, CAALFM_C501020CA, CAALFM_C501040WA, CAALFM_C501090CA, CAALFM_C501110WA, CAALFM_C501170WA, CAALFM_C501190WA, CAALFM_C501200WA, CAALFM_C501220WA, CAALFM_C501260WA, CAALFM_C501300CA, CAALFM_C501310WA, CAALFM_C501350WA, CAALFM_C501410CA, CAALFM_C501430CA, CAALFM_C501440CA, CAALFM_C501470CA, CAALFM_C501490CA, CAALFM_C501550CA, CAALFM_C501560CA, CAALFM_C501590WA, CAALFM_C501610WA, CAALFM_C501710CA,
CAALFM_C501730WA, CAALFM_C501870WA, CAALFM_C501890WA, CAALFM_C501900CA, CAALFM_C501960CA, CAALFM_C501980CA, CAALFM_C501990WA, CAALFM_C502020CA, CAALFM_C502060WA, CAALFM_C502070CA, CAALFM_C502130WA, CAALFM_C502140CA, CAALFM_C502190CA, CAALFM_C502200WA, CAALFM_C502210WA, CAALFM_C502220CA, CAALFM_C502280CA, CAALFM_C502310CA, CAALFM_C502320CA, CAALFM_C502330WA, CAALFM_C502350CA, CAALFM_C502360CA, CAALFM_C502390CA, CAALFM_C502410CA, CAALFM_C502450WA,
CAALFM_C502480WA, CAALFM_C502500CA, CAALFM_C502510CA, CAALFM_C502520WA, CAALFM_C502560CA, CAALFM_C502580WA, CAALFM_C502590CA, CAALFM_C502620CA, CAALFM_C502640WA, CAALFM_C502680WA, CAALFM_C502690WA, CAALFM_C502730CA, CAALFM_C502740WA, CAALFM_C502780WA, CAALFM_C502800CA, CAALFM_C502920WA, CAALFM_C502980CA, CAALFM_C503000CA, CAALFM_C503030WA, CAALFM_C503040WA, CAALFM_C503100CA, CAALFM_C503120WA, CAALFM_C503140CA, CAALFM_C503150WA, CAALFM_C503170CA,
CAALFM_C503260CA, CAALFM_C503290CA, CAALFM_C503300CA, CAALFM_C503370CA, CAALFM_C503410CA, CAALFM_C503430WA, CAALFM_C503440WA, CAALFM_C503460CA, CAALFM_C503490CA, CAALFM_C503510CA, CAALFM_C503520WA, CAALFM_C503560WA, CAALFM_C503630CA, CAALFM_C503650CA, CAALFM_C503690WA, CAALFM_C503710CA, CAALFM_C503730WA, CAALFM_C503740WA, CAALFM_C503770CA, CAALFM_C503780CA, CAALFM_C503810CA, CAALFM_C503830CA, CAALFM_C503840WA, CAALFM_C503850WA, CAALFM_C503870CA,
CAALFM_C503880CA, CAALFM_C503910CA, CAALFM_C503920CA, CAALFM_C503930CA, CAALFM_C503950WA, CAALFM_C503960WA, CAALFM_C503980WA, CAALFM_C504010CA, CAALFM_C504030WA, CAALFM_C504140WA, CAALFM_C504170WA, CAALFM_C504180WA, CAALFM_C504260WA, CAALFM_C504310WA, CAALFM_C504320CA, CAALFM_C504330WA, CAALFM_C504340WA, CAALFM_C504350CA, CAALFM_C504360CA, CAALFM_C504380CA, CAALFM_C504390CA, CAALFM_C504410CA, CAALFM_C504420WA, CAALFM_C504460CA, CAALFM_C504470CA,
CAALFM_C504480CA, CAALFM_C504530WA, CAALFM_C504540CA, CAALFM_C504550WA, CAALFM_C504610WA, CAALFM_C504640CA, CAALFM_C504690CA, CAALFM_C504710WA, CAALFM_C504720CA, CAALFM_C504770WA, CAALFM_C504840CA, CAALFM_C504850WA, CAALFM_C504860CA, CAALFM_C504870WA, CAALFM_C504890CA, CAALFM_C504900CA, CAALFM_C504910WA, CAALFM_C504920CA, CAALFM_C504950CA, CAALFM_C504960WA, CAALFM_C504980WA, CAALFM_C505000CA, CAALFM_C505010WA, CAALFM_C505020CA, CAALFM_C505040WA,
CAALFM_C505060CA, CAALFM_C505070WA, CAALFM_C505130CA, CAALFM_C505140WA, CAALFM_C505180WA, CAALFM_C505200CA, CAALFM_C505210WA, CAALFM_C505240CA, CAALFM_C505270CA, CAALFM_C505340WA, CAALFM_C505360CA, CAALFM_C505440CA, CAALFM_C505460CA, CAALFM_C505510CA, CAALFM_C600080CA, CAALFM_C600120WA, CAALFM_C600170CA, CAALFM_C600180CA, CAALFM_C600190WA, CAALFM_C600210WA, CAALFM_C600230WA, CAALFM_C600240CA, CAALFM_C600250WA, CAALFM_C600270WA, CAALFM_C600290WA,
CAALFM_C600310WA, CAALFM_C600360CA, CAALFM_C600380CA, CAALFM_C600390WA, CAALFM_C600400CA, CAALFM_C600490WA, CAALFM_C600500CA, CAALFM_C600520WA, CAALFM_C600540WA, CAALFM_C600550WA, CAALFM_C600560WA, CAALFM_C600630WA, CAALFM_C600640CA, CAALFM_C600660CA, CAALFM_C600680CA, CAALFM_C600690WA, CAALFM_C600700CA, CAALFM_C600710WA, CAALFM_C600730WA, CAALFM_C600760WA, CAALFM_C600800CA, CAALFM_C600810CA, CAALFM_C600900CA, CAALFM_C600920WA, CAALFM_C600930CA,
CAALFM_C600940CA, CAALFM_C600980CA, CAALFM_C601040CA, CAALFM_C601080CA, CAALFM_C601200WA, CAALFM_C601220CA, CAALFM_C601300WA, CAALFM_C601330CA, CAALFM_C601340CA, CAALFM_C601350WA, CAALFM_C601360WA, CAALFM_C601380CA, CAALFM_C601420CA, CAALFM_C601450CA, CAALFM_C601490CA, CAALFM_C601590WA, CAALFM_C601620WA, CAALFM_C601750CA, CAALFM_C601810WA, CAALFM_C601890CA, CAALFM_C601940WA, CAALFM_C601950CA, CAALFM_C601960WA, CAALFM_C602020CA, CAALFM_C602030CA,
CAALFM_C602090CA, CAALFM_C602110WA, CAALFM_C602140WA, CAALFM_C602150CA, CAALFM_C602160WA, CAALFM_C602180WA, CAALFM_C602190CA, CAALFM_C602200CA, CAALFM_C602210WA, CAALFM_C602230WA, CAALFM_C602250WA, CAALFM_C602280WA, CAALFM_C602290CA, CAALFM_C602330WA, CAALFM_C602350CA, CAALFM_C602370CA, CAALFM_C602380WA, CAALFM_C602410WA, CAALFM_C602420WA, CAALFM_C602430WA, CAALFM_C602450WA, CAALFM_C602460CA, CAALFM_C602470WA, CAALFM_C602490CA, CAALFM_C602530CA,
CAALFM_C602540CA, CAALFM_C602550WA, CAALFM_C602560WA, CAALFM_C602580WA, CAALFM_C602620CA, CAALFM_C602640CA, CAALFM_C602660CA, CAALFM_C602680WA, CAALFM_C602690CA, CAALFM_C602720CA, CAALFM_C602740WA, CAALFM_C602760WA, CAALFM_C602790CA, CAALFM_C602800WA, CAALFM_C602810CA, CAALFM_C602900CA, CAALFM_C602940CA, CAALFM_C602950CA, CAALFM_C602960WA, CAALFM_C602970CA, CAALFM_C602990WA, CAALFM_C603000CA, CAALFM_C603040CA, CAALFM_C603050CA, CAALFM_C603070CA,
CAALFM_C603090WA, CAALFM_C603110CA, CAALFM_C603130WA, CAALFM_C603150CA, CAALFM_C603180CA, CAALFM_C603210CA, CAALFM_C603220WA, CAALFM_C603240WA, CAALFM_C603260WA, CAALFM_C603280WA, CAALFM_C603300CA, CAALFM_C603310WA, CAALFM_C603330CA, CAALFM_C603360CA, CAALFM_C603370WA, CAALFM_C603380WA, CAALFM_C603420WA, CAALFM_C603430CA, CAALFM_C603440WA, CAALFM_C603460WA, CAALFM_C603470WA, CAALFM_C603520CA, CAALFM_C603530CA, CAALFM_C603550CA, CAALFM_C603570WA,
CAALFM_C603590CA, CAALFM_C603600CA, CAALFM_C603620CA, CAALFM_C603740WA, CAALFM_C603780CA, CAALFM_C603820CA, CAALFM_C603880WA, CAALFM_C603950CA, CAALFM_C603990CA, CAALFM_C604060WA, CAALFM_C604070CA, CAALFM_C604080WA, CAALFM_C604100WA, CAALFM_C604110WA, CAALFM_C604120CA, CAALFM_C604140CA, CAALFM_C604150WA, CAALFM_C604180WA, CAALFM_C604190CA, CAALFM_C604230WA, CAALFM_C604240WA, CAALFM_C604260CA, CAALFM_C604290WA, CAALFM_C604320CA, CAALFM_C604340WA,
CAALFM_C604400WA, CAALFM_C604410CA, CAALFM_C604420WA, CAALFM_C604440CA, CAALFM_C604450WA, CAALFM_C604470CA, CAALFM_C604480CA, CAALFM_C604510CA, CAALFM_C604530CA, CAALFM_C604560WA, CAALFM_C604650WA, CAALFM_C700010CA, CAALFM_C700030WA, CAALFM_C700040CA, CAALFM_C700060CA, CAALFM_C700120WA, CAALFM_C700130WA, CAALFM_C700140CA, CAALFM_C700150WA, CAALFM_C700160CA, CAALFM_C700200WA, CAALFM_C700210CA, CAALFM_C700220WA, CAALFM_C700230WA, CAALFM_C700240WA,
CAALFM_C700260CA, CAALFM_C700300WA, CAALFM_C700310CA, CAALFM_C700330CA, CAALFM_C700340CA, CAALFM_C700350CA, CAALFM_C700380WA, CAALFM_C700410CA, CAALFM_C700420CA, CAALFM_C700450CA, CAALFM_C700460WA, CAALFM_C700490CA, CAALFM_C700500WA, CAALFM_C700580CA, CAALFM_C700600CA, CAALFM_C700610CA, CAALFM_C700680WA, CAALFM_C700760CA, CAALFM_C700770WA, CAALFM_C700780WA, CAALFM_C700790WA, CAALFM_C700810WA, CAALFM_C700830CA, CAALFM_C700840CA, CAALFM_C700850WA,
CAALFM_C700880CA, CAALFM_C700910CA, CAALFM_C700920CA, CAALFM_C701000CA, CAALFM_C701010WA, CAALFM_C701030CA, CAALFM_C701050WA, CAALFM_C701060WA, CAALFM_C701100CA, CAALFM_C701130CA, CAALFM_C701150WA, CAALFM_C701160CA, CAALFM_C701170CA, CAALFM_C701230CA, CAALFM_C701270CA, CAALFM_C701320WA, CAALFM_C701350CA, CAALFM_C701380WA, CAALFM_C701390WA, CAALFM_C701400CA, CAALFM_C701430CA, CAALFM_C701440WA, CAALFM_C701480WA, CAALFM_C701490WA, CAALFM_C701500WA,
CAALFM_C701570CA, CAALFM_C701610WA, CAALFM_C701650WA, CAALFM_C701670WA, CAALFM_C701680CA, CAALFM_C701690WA, CAALFM_C701700WA, CAALFM_C701720WA, CAALFM_C701880CA, CAALFM_C701910CA, CAALFM_C701940CA, CAALFM_C702010CA, CAALFM_C702090CA, CAALFM_C702110WA, CAALFM_C702120CA, CAALFM_C702130WA, CAALFM_C702140WA, CAALFM_C702160WA, CAALFM_C702170CA, CAALFM_C702210WA, CAALFM_C702220CA, CAALFM_C702250WA, CAALFM_C702260WA, CAALFM_C702280WA, CAALFM_C702290WA,
CAALFM_C702310CA, CAALFM_C702340CA, CAALFM_C702350CA, CAALFM_C702360WA, CAALFM_C702420CA, CAALFM_C702430CA, CAALFM_C702450WA, CAALFM_C702460CA, CAALFM_C702480WA, CAALFM_C702520WA, CAALFM_C702530CA, CAALFM_C702540WA, CAALFM_C702550CA, CAALFM_C702560WA, CAALFM_C702600CA, CAALFM_C702630WA, CAALFM_C702660CA, CAALFM_C702670WA, CAALFM_C702850WA, CAALFM_C702920WA, CAALFM_C702930CA, CAALFM_C702960CA, CAALFM_C703140WA, CAALFM_C703150WA, CAALFM_C703160WA,
CAALFM_C703200CA, CAALFM_C703210WA, CAALFM_C703230CA, CAALFM_C703240WA, CAALFM_C703260CA, CAALFM_C703270WA, CAALFM_C703280CA, CAALFM_C703310WA, CAALFM_C703350CA, CAALFM_C703370CA, CAALFM_C703380WA, CAALFM_C703400CA, CAALFM_C703410CA, CAALFM_C703460WA, CAALFM_C703500WA, CAALFM_C703550CA, CAALFM_C703560WA, CAALFM_C703580CA, CAALFM_C703620CA, CAALFM_C703640CA, CAALFM_C703650WA, CAALFM_C703680WA, CAALFM_C703690WA, CAALFM_C703730CA, CAALFM_C703760WA,
CAALFM_C703780CA, CAALFM_C703820CA, CAALFM_C703830CA, CAALFM_C703850WA, CAALFM_C703890CA, CAALFM_C703970CA, CAALFM_C703980WA, CAALFM_C703990CA, CAALFM_C704000WA, CAALFM_C704060WA, CAALFM_C704070CA, CAALFM_C704080CA, CAALFM_C704090CA, CAALFM_C704120WA, CAALFM_C704140CA, CAALFM_C704150WA, CAALFM_C704170WA, CAALFM_C704200CA, CAALFM_C704210CA, CAALFM_C704240CA, CAALFM_C704260WA, CAALFM_C704310CA, CAALFM_C704320WA, CAALFM_C704340CA, CAALFM_CR00010CA,
CAALFM_CR00040CA, CAALFM_CR00060CA, CAALFM_CR00090CA, CAALFM_CR00110WA, CAALFM_CR00130CA, CAALFM_CR00160CA, CAALFM_CR00220WA, CAALFM_CR00270CA, CAALFM_CR00280CA, CAALFM_CR00290WA, CAALFM_CR00310CA, CAALFM_CR00350WA, CAALFM_CR00380WA, CAALFM_CR00470WA, CAALFM_CR00530WA, CAALFM_CR00600CA, CAALFM_CR00650WA, CAALFM_CR00660WA, CAALFM_CR00670CA, CAALFM_CR00700WA, CAALFM_CR00710CA, CAALFM_CR00720WA, CAALFM_CR00750CA, CAALFM_CR00810WA, CAALFM_CR00820CA,
CAALFM_CR00830WA, CAALFM_CR00840CA, CAALFM_CR00880WA, CAALFM_CR00890CA, CAALFM_CR00910WA, CAALFM_CR01020CA, CAALFM_CR01070WA, CAALFM_CR01090WA, CAALFM_CR01100CA, CAALFM_CR01170WA, CAALFM_CR01180WA, CAALFM_CR01250CA, CAALFM_CR01280CA, CAALFM_CR01300WA, CAALFM_CR01350CA, CAALFM_CR01380WA, CAALFM_CR01410CA, CAALFM_CR01420WA, CAALFM_CR01440CA, CAALFM_CR01510CA, CAALFM_CR01530CA, CAALFM_CR01550CA, CAALFM_CR01560WA, CAALFM_CR01570WA, CAALFM_CR01600CA,
CAALFM_CR01670WA, CAALFM_CR01710WA, CAALFM_CR01720WA, CAALFM_CR01770CA, CAALFM_CR01780WA, CAALFM_CR01790CA, CAALFM_CR01810CA, CAALFM_CR01950WA, CAALFM_CR02030CA, CAALFM_CR02060WA, CAALFM_CR02100CA, CAALFM_CR02120CA, CAALFM_CR02260CA, CAALFM_CR02270CA, CAALFM_CR02300CA, CAALFM_CR02340WA, CAALFM_CR02380CA, CAALFM_CR02410WA, CAALFM_CR02420WA, CAALFM_CR02440WA, CAALFM_CR02460WA, CAALFM_CR02500WA, CAALFM_CR02510WA, CAALFM_CR02570CA, CAALFM_CR02590CA,
CAALFM_CR02620CA, CAALFM_CR02670CA, CAALFM_CR02700WA, CAALFM_CR02770CA, CAALFM_CR02780WA, CAALFM_CR02800CA, CAALFM_CR02880WA, CAALFM_CR02890CA, CAALFM_CR02930WA, CAALFM_CR02960WA, CAALFM_CR02970CA, CAALFM_CR03000CA, CAALFM_CR03020CA, CAALFM_CR03080CA, CAALFM_CR03110WA, CAALFM_CR03120WA, CAALFM_CR03130WA, CAALFM_CR03160WA, CAALFM_CR03180WA, CAALFM_CR03220CA, CAALFM_CR03230WA, CAALFM_CR03240CA, CAALFM_CR03250CA, CAALFM_CR03260WA, CAALFM_CR03300CA,
CAALFM_CR03310CA, CAALFM_CR03320CA, CAALFM_CR03350CA, CAALFM_CR03360WA, CAALFM_CR03400WA, CAALFM_CR03410WA, CAALFM_CR03440WA, CAALFM_CR03460WA, CAALFM_CR03470WA, CAALFM_CR03480WA, CAALFM_CR03510WA, CAALFM_CR03520CA, CAALFM_CR03540WA, CAALFM_CR03590CA, CAALFM_CR03600CA, CAALFM_CR03620CA, CAALFM_CR03640CA, CAALFM_CR03660CA, CAALFM_CR03670WA, CAALFM_CR03690WA, CAALFM_CR03700CA, CAALFM_CR03710CA, CAALFM_CR03740CA, CAALFM_CR03760WA, CAALFM_CR03780CA,
CAALFM_CR03840CA, CAALFM_CR03860CA, CAALFM_CR03870WA, CAALFM_CR03950WA, CAALFM_CR03960CA, CAALFM_CR03980WA, CAALFM_CR04120CA, CAALFM_CR04150WA, CAALFM_CR04160CA, CAALFM_CR04170WA, CAALFM_CR04220CA, CAALFM_CR04230WA, CAALFM_CR04240CA, CAALFM_CR04270CA, CAALFM_CR04300WA, CAALFM_CR04310CA, CAALFM_CR04330WA, CAALFM_CR04350CA, CAALFM_CR04370WA, CAALFM_CR04390CA, CAALFM_CR04400WA, CAALFM_CR04410WA, CAALFM_CR04450CA, CAALFM_CR04460CA, CAALFM_CR04490CA,
CAALFM_CR04500CA, CAALFM_CR04600WA, CAALFM_CR04610CA, CAALFM_CR04650WA, CAALFM_CR04680CA, CAALFM_CR04710WA, CAALFM_CR04750WA, CAALFM_CR04770CA, CAALFM_CR04820WA, CAALFM_CR04830CA, CAALFM_CR04850CA, CAALFM_CR04860CA, CAALFM_CR04870CA, CAALFM_CR04880WA, CAALFM_CR04920WA, CAALFM_CR04940WA, CAALFM_CR04970CA, CAALFM_CR04980CA, CAALFM_CR05010WA, CAALFM_CR05030WA, CAALFM_CR05130CA, CAALFM_CR05140WA, CAALFM_CR05150WA, CAALFM_CR05160CA, CAALFM_CR05200CA,
CAALFM_CR05210WA, CAALFM_CR05330WA, CAALFM_CR05360CA, CAALFM_CR05440WA, CAALFM_CR05450CA, CAALFM_CR05460WA, CAALFM_CR05480WA, CAALFM_CR05500CA, CAALFM_CR05540CA, CAALFM_CR05560WA, CAALFM_CR05580CA, CAALFM_CR05640CA, CAALFM_CR05680CA, CAALFM_CR05700CA, CAALFM_CR05710CA, CAALFM_CR05750WA, CAALFM_CR05760CA, CAALFM_CR05770WA, CAALFM_CR05800CA, CAALFM_CR05860WA, CAALFM_CR05880WA, CAALFM_CR05900WA, CAALFM_CR05910WA, CAALFM_CR05960WA, CAALFM_CR05970CA,
CAALFM_CR05980WA, CAALFM_CR06010WA, CAALFM_CR06020WA, CAALFM_CR06030CA, CAALFM_CR06040WA, CAALFM_CR06060WA, CAALFM_CR06100CA, CAALFM_CR06140WA, CAALFM_CR06170WA, CAALFM_CR06250WA, CAALFM_CR06260WA, CAALFM_CR06270WA, CAALFM_CR06290CA, CAALFM_CR06310WA, CAALFM_CR06320CA, CAALFM_CR06330CA, CAALFM_CR06380CA, CAALFM_CR06430WA, CAALFM_CR06500CA, CAALFM_CR06510WA, CAALFM_CR06520CA, CAALFM_CR06530WA, CAALFM_CR06550CA, CAALFM_CR06570CA, CAALFM_CR06580WA,
CAALFM_CR06620WA, CAALFM_CR06650CA, CAALFM_CR06680CA, CAALFM_CR06690CA, CAALFM_CR06770CA, CAALFM_CR06780WA, CAALFM_CR06820WA, CAALFM_CR06840WA, CAALFM_CR06850CA, CAALFM_CR06870CA, CAALFM_CR06970CA, CAALFM_CR06980WA, CAALFM_CR06990WA, CAALFM_CR07020WA, CAALFM_CR07030CA, CAALFM_CR07080WA, CAALFM_CR07110CA, CAALFM_CR07120CA, CAALFM_CR07140CA, CAALFM_CR07170WA, CAALFM_CR07200WA, CAALFM_CR07220CA, CAALFM_CR07230WA, CAALFM_CR07250CA, CAALFM_CR07260CA,
CAALFM_CR07300WA, CAALFM_CR07310WA, CAALFM_CR07340CA, CAALFM_CR07350WA, CAALFM_CR07460CA, CAALFM_CR07470WA, CAALFM_CR07500WA, CAALFM_CR07540CA, CAALFM_CR07570WA, CAALFM_CR07640CA, CAALFM_CR07670WA, CAALFM_CR07680CA, CAALFM_CR07690WA, CAALFM_CR07700WA, CAALFM_CR07740WA, CAALFM_CR07780WA, CAALFM_CR07820WA, CAALFM_CR07830CA, CAALFM_CR07840CA, CAALFM_CR07850WA, CAALFM_CR07870WA, CAALFM_CR07910CA, CAALFM_CR07920WA, CAALFM_CR07940WA, CAALFM_CR08000CA,
CAALFM_CR08040WA, CAALFM_CR08080WA, CAALFM_CR08110WA, CAALFM_CR08130WA, CAALFM_CR08170CA, CAALFM_CR08190WA, CAALFM_CR08260CA, CAALFM_CR08270WA, CAALFM_CR08280WA, CAALFM_CR08290WA, CAALFM_CR08300CA, CAALFM_CR08310CA, CAALFM_CR08380CA, CAALFM_CR08410WA, CAALFM_CR08420WA, CAALFM_CR08430WA, CAALFM_CR08440WA, CAALFM_CR08450CA, CAALFM_CR08470WA, CAALFM_CR08500WA, CAALFM_CR08520CA, CAALFM_CR08550WA, CAALFM_CR08580CA, CAALFM_CR08590WA, CAALFM_CR08620CA,
CAALFM_CR08640CA, CAALFM_CR08650CA, CAALFM_CR08670CA, CAALFM_CR08680CA, CAALFM_CR08710WA, CAALFM_CR08720WA, CAALFM_CR08740WA, CAALFM_CR08830WA, CAALFM_CR08880CA, CAALFM_CR08920WA, CAALFM_CR08930CA, CAALFM_CR08940WA, CAALFM_CR08980CA, CAALFM_CR09010CA, CAALFM_CR09040WA, CAALFM_CR09060WA, CAALFM_CR09070CA, CAALFM_CR09090CA, CAALFM_CR09100CA, CAALFM_CR09110CA, CAALFM_CR09140CA, CAALFM_CR09150WA, CAALFM_CR09190CA, CAALFM_CR09230CA, CAALFM_CR09310WA,
CAALFM_CR09350CA, CAALFM_CR09410WA, CAALFM_CR09440CA, CAALFM_CR09460CA, CAALFM_CR09490WA, CAALFM_CR09500CA, CAALFM_CR09510CA, CAALFM_CR09530CA, CAALFM_CR09560CA, CAALFM_CR09580CA, CAALFM_CR09610CA, CAALFM_CR09620CA, CAALFM_CR09640CA, CAALFM_CR09660WA, CAALFM_CR09670CA, CAALFM_CR09740WA, CAALFM_CR09750CA, CAALFM_CR09800CA, CAALFM_CR09810WA, CAALFM_CR09840CA, CAALFM_CR09930WA, CAALFM_CR09940WA, CAALFM_CR10000CA, CAALFM_CR10020CA, CAALFM_CR10040WA,
CAALFM_CR10120CA, CAALFM_CR10130WA, CAALFM_CR10170CA, CAALFM_CR10180WA, CAALFM_CR10200WA, CAALFM_CR10230WA, CAALFM_CR10260WA, CAALFM_CR10290CA, CAALFM_CR10310WA, CAALFM_CR10380CA, CAALFM_CR10400WA, CAALFM_CR10410CA, CAALFM_CR10430CA, CAALFM_CR10440WA, CAALFM_CR10500CA, CAALFM_CR10530WA, CAALFM_CR10610CA, CAALFM_CR10630WA, CAALFM_CR10730CA, CAALFM_CR10750CA, CAALFM_CR10810CA, CAALFM_CR10830CA, CAB3, CAC1, CAF16,
CAK1, CAM1, CAM1-1, CAP4, CAR2, CAS1, CAT8, CCJ1, CCN1, CCP1, CCS1, CCT2, CCT3, CCT5, CCT6, CCT7, CCZ1, CDA2, CDC20, CDC34, CDC46, CDC73, CDG1, CDH1, CEF1,
CEK1, CEK2, CEM1, CET1, CEX1, CFL2, CFL4, CFL5, CGT1, CHA1, CHR1, CHS5, CHS6, CHT4, CIC1, CIRT4B, CIS2, CIS301, CIS302, CIS303, CIS304, CIS305, CIS308, CIS312, CKS1,
CLB4, CLG1, CLN3, CMK1, CMK2, CNS1, COG4, COR1, COX17, COX19, CPA2, CPD2, CPH1, CPP1, CPR6, CRG1, CRK1, CRZ2, CR_00690C_A, CR_02320W_A, CR_06070W_A, CR_06190C_A, CR_06220C_A, CR_08140W_A, CR_09050C_A,
CSI2, CSK1, CSM1, CSO99, CSR1, CSU52, CSU57, CTA1, CTA2, CTA4, CTA7, CTA9, CTF5, CTF8, CTM1, CTR9, CUB1, CUE5, CUP1, CUP2, CUP9, CWC22, CWC25, CWH8, CWP419,
CYB2, CYB5, CYM1, CYS3, CYS4, CZF1, DAC1, DAK2, DAL1, DAL81, DAO1, DAO2, DAP2, DBP2, DBP3, DBP5, DBP6, DBP7, DBP8, DBR1, DCC1, DCG1, DCK2, DCR1, DDI1,
DED1, DED81, DEF1, DEM1, DFG10, DFR1, DIE2, DIM1, DIT1, DIT2, DJP1, DLD1, DOA10, DOA4, DOM34, DOP1, DOS2, DOT1, DOT5, DOT6, DPB4, DPH5, DPM3, DPP1, DPP2,
DPP3, DPS1-1, DQD1, DRS1, DSL1, DUG3, DUN1, DUR1,2, DUS4, DUT1, EBP7, ECI1, ECM1, ECM14, ECM15, ECM17, ECM18, ECM21, ECM22, ECM25, ECM29, ECM38, ECM39, ECM42, ECO1,
ECS1, ECS3, EFH1, EFR3, EGD1, EHT1, EIF4E, EIP1, ELA1, ELC1, ELP3, EMC9, END3, ENP1, ENT3, ERB1, ERF1, ERG10, ERG13, ERG2, ERG26, ERG27, ERG7, ERG8, ERP5,
ERV1, ERV46, ESP1, ETR1, EXM2, EXO1, FAA2, FAA2-1, FAA2-3, FAA21, FAB1, FAD1, FAD2, FAD3, FAL1, FAR1, FAS2, FAT1, FAV1, FAV2, FAV3, FBP1, FDH3, FGR10, FGR12,
FGR13, FGR14, FGR15, FGR16, FGR17, FGR18, FGR24, FGR27, FGR28, FGR29, FGR3, FGR32, FGR34, FGR37, FGR38, FGR42, FGR43, FGR44, FGR46, FGR47, FGR50, FGR51, FGR6-1, FGR6-10, FGR6-3,
FGR6-4, FLC3, FLO8, FMA1, FMO1, FMO2, FMP27, FMT1, FOL1, FOX2, FOX3, FPG1, FPK1, FRE3, FRE30, FRE7, FRE9, FRK1, FUN12, FUN31, FUS1, FZO1, GAC1, GAC2, GAD1,
GAL1, GAL10, GAL102, GAL4, GAL7, GAR1, GAT1, GBU1, GCD1, GCD11, GCD2, GCD7, GCN1, GCN2, GCN20, GCN3, GCN4, GCR3, GCV1, GCV2, GCV3, GDA100, GDB1, GDE1, GDH3,
GDI1, GDS1, GEM1, GFA1, GGA2, GIN1, GIR2, GIS2, GLC3, GLG2, GLK1, GLK4, GLN1, GLN3, GLO1, GLO2, GLO3, GLT1, GLY1, GOR1, GPC1, GPI8, GPX1, GRE2, GRE3,
GRF10, GRP1, GRR1, GRS1, GRX1, GSG1, GSP1, GST2, GST3, GSY1, GTR1, GTT1, GTT12, GUA1, GUP1, GUS1, GUT1, GVP36, GWT1, GYP2, GYP5, GYP7, GYP8, GZF3, HAL21,
HAL22, HAL3, HAL9, HAM1, HAP2, HAS1, HBR1, HBR3, HCA4, HCH1, HCM1, HCR1, HEM1, HEM14, HEM15, HEM2, HEM3, HEM4, HEX3, HFL2, HGH1, HIR2, HIR3, HIS3, HIS4,
HIS5, HIS7, HIT1, HLJ1, HMA1, HMS1, HMT1, HNT1, HNT2, HNV1, HOC1, HOM2, HOM3, HOM6, HOS1, HOS3, HOT1, HPA2, HPC2, HQD2, HRD1, HRK1, HRQ2, HRT2, HSH49,
HSM3, HSP78, HTS1, HUT1, HXK2, HYM1, HYU1, IAH1, IDH1, IDH2, IDI1, IDP1, IDP2, IFA14, IFA21, IFA4, IFD1, IFD3, IFE1, IFE2, IFG3, IFI3, IFK2, IFM3, IFR1,
IHD2, ILS1, ILV1, ILV2, ILV3, ILV5, ILV6, IME2, IMH3, IML2, IMP4, INN1, INO2, INO4, IPK1, IPK2, IPT1, IRA2, IRE1, IRF1, IRO1, IRR1, IRS4, ISN1, IST1,
IST2, ISU1, ITS1, ITS2, JAB1, JIP5, KAR4, KAR5, KCH1, KCS1, KEL1, KEX1, KGD1, KIC1, KIP2, KIP4, KIS1, KNS1, KRE30, KRE5, KRE62, KRR1, KRS1, KSP1, KTI11,
KTI12, LAB5, LAP3, LAP4, LCB2, LCB4, LDG3, LEA1, LEU3, LEU4, LEU42, LEU5, LHS1, LIG1, LPG20, LPI9, LPT1, LSC1, LSC2, LTE1, LTP1, LTV1, LYS1, LYS12, LYS14,
LYS142, LYS143, LYS144, LYS21, LYS22, LYS5, LYS9, MAC1, MAE1, MAF1, MAK16, MAK21, MAK32, MAK5, MAM33, MBP1, MCA1, MCI4, MCR1, MCT1, MDH1-3, MDJ1, MDJ2, MDM10, MDM12,
MDM34, MDM36, MDS3, MEA1, MED16, MED21, MED3, MED5, MEF2, MET1, MET10, MET13, MET14, MET16, MET18, MET2, MET28, MET3, MET32, MET4, MET8, MEU1, MFA1, MFG1, MGE1,
MHP1, MIA40, MIG2, MIH1, MIM1, MIS11, MIS12, MIT1, MMM1, MMS21, MNL1, MNN1, MNN12, MNN13, MNN14, MNN15, MNN2, MNN21, MNN22, MNN23, MNN24, MNN4, MNN41, MNN42, MNN44,
MNN45, MNN46, MNN47, MNT4, MODF, MOH1, MON2, MPS1, MPT5, MRP8, MRPL27, MRPL3, MRPL36, MRPL37, MRR1, MRR2, MRT4, MRV1, MRV3, MRV4, MRV6, MRV8, MSB1, MSC7, MSH2,
MSH6, MSI3, MSL5, MSN4, MSN5, MSO1, MSS11, MSS116, MSU1, MSW1, MTG1, MTG2, MTLA1, MTLA2, MTLALPHA2, MTM1, MTO1, MTR10, MUB1, MUC1, MUQ1, MVB12, MXR1, NAA20, NAA25,
NAB3, NAG1, NAM8, NAR1, NAT2, NAT4, NAT5, NBP2, NBP35, NCB2, NCE103, NCE4, NCP1, NGG1, NHP2, NHP6A, NIF3, NIP100, NIP7, NIT2, NMA111, NMD3, NMD5, NMT1, NNF1,
NOC4, NOG1, NOG2, NOP10, NOP13, NOP14, NOP15, NOP4, NOP6, NOP8, NPL4, NPR1, NPR2, NPT1, NRG1, NRG2, NSA2, NSG2, NSL1, NTF2, NTG1, NUO1, NUP159, NUP188, NUP60,
NUP82, NUS1, OAC1, OBPA, OBPALPHA, OCA1, OCA6, OFI1, OMA1, OPI1, OPI3, OPT6, OPT7, OPT8, OPY1, OPY2, ORC6, ORF298, OSH2, OSH3, OSH4, OSM1, OSM2, OXR1, OYE2,
OYE22, OYE23, OYE32, PAD1, PAL1, PAM18, PAN3, PAN6, PBP2, PBS2, PCD1, PCK1, PCL1, PCL2, PCL5, PCL7, PCT1, PDB1, PDC12, PDC2, PDE1, PDE2, PDK2, PDR16, PDR17,
PDX3, PEA2, PEP3, PEP7, PEP8, PES1, PEX12, PEX17, PEX22, PEX3, PEX8, PFK26, PGM2, PHA2, PHO114, PHO13, PHO15, PHO23, PHO8, PHO80, PHO81, PHO86, PHR3, PIKA, PIKALPHA,
PIM1, PIN4, PIR32, PKH2, PKH3, PLB2, PLD1, PMI1, PMP1, PNP1, POL93, POM1, POP3, POP4, POS5, POT1, POT1-2, POX18, PPE1, PPG1, PPH3, PPR1, PPS1, PPT1, PPT2,
PPX1, PRC2, PRC3, PRD1, PRI2, PRK1, PRM1, PRM9, PRN1, PRN2, PRN3, PRN4, PRO2, PRO3, PRP11, PRP22, PRP24, PRP3, PRP4, PRP40, PRP5, PRR2, PRS1, PRS5, PSA2,
PSD2, PSF1, PSO2, PSP1, PSP2, PSY2, PSY4, PTC1, PTC8, PTH2, PTK2, PTP1, PTP2, PTR3, PUF3, PUS4, PUS7, PUT3, PWP1, PYC2, PZF1, QCR6, RAD1, RAD14, RAD18,
RAD4, RAD53, RAD54, RAD59, RAD9, RAM1, RAM2, RAT1, RAV2, RAX1, RBK1, RCL1, RCN1, REC8, REG1, REI1, RET2, REV3, REX2, REX3, RFC1, RFC2, RFC3, RFC4, RFC5,
RFC52, RFG1, RFX2, RGS2, RGT1, RHA1, RHD2, RHR2, RHT1, RIA1, RIB1, RIB2, RIB5, RIB7, RIC1, RIM1, RIM11, RIM111, RIM13, RIM15, RIM20, RIM21, RIM9, RIO2, RIT1,
RIX7, RKI1, RLI1, RLM1, RLP24, RME1, RMP1, RMT2, RNH1, RNH35, RNR21, RNR22, RNR3, RNY11, ROD1, RON1, RPA12, RPA190, RPA34, RPB11, RPB8, RPC10, RPC11, RPC19, RPC31,
RPC40, RPC53, RPD3, RPF1, RPF2, RPL24A, RPL30, RPL7, RPM2, RPN4, RPN5, RPN6, RPN7, RPN9, RPO26, RPP0, RPP1, RPR2, RPS25B, RPT1, RPT4, RPT5, RPT6, RRD1, RRN11,
RRN3, RRP15, RRP8, RSM22, RSN1, RTF1, RTK1, RTT101, RTT102, RVB1, RVB2, RXT3, SAC3, SAK1, SAL6, SAM35, SAM37, SAP155, SAP30, SAP98, SAP99, SAS10, SAS2, SAS3, SBA1,
SBP1, SCH9, SCP1, SCT1, SCT2, SCW4, SDA1, SDC1, SDD3, SDH1, SDH12, SDS24, SEC12, SEC18, SEC22, SEC23, SEC24, SEC7, SEC72, SEC9, SEF2, SEM1, SEN15, SEN2, SER1,
SER2, SER33, SES1, SET1, SET3, SET5, SET6, SFH5, SFI1, SFP1, SFT1, SFU1, SGA1, SGD1, SGS1, SGT1, SGT2, SHA3, SHE3, SHE9, SHP1, SIP5, SIW14, SIZ1, SKI2,
SKI3, SKI8, SKN2, SKO1, SKY2, SLD1, SLD5, SLF1, SLR1, SLU7, SLX4, SMC5, SMC6, SMD1, SMI1, SMI1B, SMM1, SMP2, SNF1, SNF4, SNG3, SNG4, SNM1, SNT1, SNU114,
SNU66, SNX4, SOF1, SOK1, SOL1, SOU1, SOU2, SPB1, SPB4, SPE1, SPE2, SPE3, SPL1, SPO1, SPO22, SPO7, SPO72, SPP1, SPR28, SPR3, SPS20, SPT10, SPT20, SPT5, SRB8,
SRB9, SRO77, SRP101, SRT1, SSD1, SSF1, SSN8, SSP96, SSQ1, SST2, SSU81, SSY5, STB3, STB5, STD1, STE13, STE18, STE23, STE4, STE50, STF2, STI1, STP4, STR2, SUA71,
SUA72, SUI1, SUI2, SUI3, SUR2, SUT1, SVF1, SWD1, SWD2, SWD3, SWE1, SWR1, SYF1, SYF2, SYN8, SYS1, SYS3, tA(AGC)1, tA(AGC)2, tA(AGC)3, tA(AGC)4, tA(AGC)5, tA(AGC)7, tA(UGC)1, tA(UGC)2,
TAF14, TAF145, TAF19, TAF4, TAF60, TAP42, TAR1, TAZ1, tC(GCA)1, tC(GCA)2, TCA17, TCO89, TCP1, tD(GUC)2, tD(GUC)3, tD(GUC)4, tD(GUC)5, tD(GUC)6, tD(GUC)7, tE(CUC)1, tE(UUC)1, tE(UUC)2, tE(UUC)3, tE(UUC)4, tE(UUC)5,
tE(UUC)6, tE(UUC)7, TEA1, TEF4, TEL1, TES1, TES15, tF(GAA)1, tF(GAA)2, tF(GAA)3, tF(GAA)4, tF(GAA)5, TFA1, TFB3, TFC4, TFS1, tG(CCC)1, tG(GCC)1, tG(GCC)2, tG(GCC)3, tG(GCC)4, tG(GCC)5, tG(GCC)6, tG(UCC)1, tG(UCC)2,
TGL99, tH(GUG)1, tH(GUG)3, THG1, THI13, THI20, THI6, THR1, THS1, tI(AAU)1, tI(AAU)2, tI(AAU)3, tI(AAU)4, tI(AAU)5, tI(UAU)1, TIF, TIF11, TIF3, TIF33, TIF5, TIM10, TIM12, TIM13, TIM17, TIM54,
TIM8, TIM9, TIP20, TIP41, tK(CUU)1, tK(CUU)2, tK(UUU)1, tK(UUU)2, tK(UUU)3, tK(UUU)4, tK(UUU)5, tL(AAG)1, tL(AAG)2, tL(CAA)1, tL(CAA)2, tL(CAA)3, tL(CAA)4, tL(CAA)5, tL(CAA)6, tL(UAA)1, tL(UAA)2, tL(UAA)3, tL(UAA)4, tL(UAA)5, TLO1,
TLO10, TLO11, TLO34, TLO4, TLO5, TLO7, TLO8, tM(CAU)1, tM(CAU)2, tM(CAU)3, tM(CAU)4, tN(GUU)1, tN(GUU)2, tN(GUU)3, tN(GUU)4, TOA2, TOM1, TOM6, TOM7, TOS4, tP(AGG)1, tP(UGG)1, tP(UGG)2, tP(UGG)3, tP(UGG)4,
tP(UGG)5, TPS1, TPS2, TPS3, TPT1, tQ(CUG)1, tQ(UUG)1, tQ(UUG)3, tQ(UUG)4, tQ(UUG)5, tR(ACG)1, tR(ACG)2, tR(CCG)1, tR(CCU)1, tR(UCU)1, tR(UCU)2, tR(UCU)3, tR(UCU)4, tR(UCU)5, TRI1, TRM1, TRM12, TRM2, TRM9, TRP1,
TRP2, TRP3, TRP4, TRP99, TRS20, TRS33, TRX2, TRY4, TRY5, TRY6, tS(AGA)1, tS(AGA)2, tS(AGA)3, tS(AGA)4, tS(CAG)1, tS(CGA)1, tS(GCU)1, tS(GCU)2, tS(UGA)1, tS(UGA)2, tS(UGA)3, TSM1, TSR2, tT(AGU)1, tT(AGU)3,
tT(AGU)4, tT(AGU)6, tT(CGU)1, tT(UGU)1, tT(UGU)2, TUF1, TUS1, tV(AAC)1, tV(AAC)2, tV(AAC)3, tV(AAC)4, tV(AAC)5, tV(AAC)6, tV(CAC)1, tV(UAC)1, tW(CCA)1, tW(CCA)2, tY(GUA)1, tY(GUA)2, tY(GUA)3, tY(GUA)4, TYE7, TYR1, TYS1, UAP1,
UBA1, UBA2, UBA4, UBC13, UBC15, UBC7, UBC8, UBP1, UBP13, UBP6, UBP8, UBR1, UCF1, UEC1, UGA11, UGA2, UGA3, UGA32, UGA33, UGT51C1, ULP1, ULP2, ULP3, UME1, UME6,
UME7, URA2, URA4, URA6, URA7, URK1, USO1, USO6, UTP20, UTP22, VAC7, VAS1, VHR1, VID27, VIP1, VMA22, VMA8, VPH2, VPS1, VPS13, VPS15, VPS20, VPS23, VPS3, VPS33,
VPS35, VPS51, VPS52, VPS53, VPS54, VPS70, VPS8, VPS9, VRP1, VTC3, VTC4, WAR1, WHI3, WOR2, WRS1, WSC2, WSC4, WSS1, XKS1, YAE1, YAH1, YBH3, YBN5, YEA4, YFH1,
YHB1, YHB4, YHB5, YHC1, YKE2, YMC1, YMC2, YME1, YMX6, YOX1, YPP1, YPS7, YPT7, YSA1, YTA6, YTH1, YTM1, YUH2, YVH1, ZCF1, ZCF10, ZCF13, ZCF14, ZCF15, ZCF16,
ZCF17, ZCF18, ZCF2, ZCF21, ZCF22, ZCF23, ZCF26, ZCF27, ZCF28, ZCF29, ZCF3, ZCF30, ZCF31, ZCF32, ZCF35, ZCF38, ZCF39, ZCF4, ZCF5, ZCF6, ZCF7, ZCF8, ZCF9, ZDS1, ZFU2,
ZMS1, ZNC1, ZPR1, ZSF1
